hsa-miR-3186-5p
Homo sapiens, Harmonizome dataset TargetScan Predicted Nonconserved microRNA Targets

Link: http://www.targetscan.org/cgi-bin/targetscan/vert_70/targetscan.cgi?mirg=hsa-miR-3186-5p
Set type: microRNA
Association: target gene-microRNA associations predicted using nonconserved miRNA seed sequences
Measurement: association by computational motif search

Genes (54):
HSPA12A, MYBBP1A, NAXD, VMA12, SLC26A5, NCOA7, CNTN2, TKTL1, CFAP90, NISCH, EML6, ST6GALNAC5, SLC9A6, CLIC2, BOK, DAPK3, PPP2R1B, NME4, FAM169A, GGA1, INSR, SEPTIN5, HLX, GRIN2A, LGALS8,
SLC22A1, ERGIC2, BTN2A1, C1S, OTP, FETUB, CCN4, GSTM3, RMI2, RABEP2, BANF2, SOCS5, CMTM4, GUCA1A, GOLGA3, CHST15, PCSK6, HEATR1, UNC13A, FNDC9, NEU1, TGFB3, FGFR2, EMC10, BBS7,
TXNRD3, IL23R, PLA2G15, FAM180A
